Compound: METHYL 4-(3-METHOXYBENZAMIDO)BENZOATE
Species: Homo sapiens
Database: DGIdb

Targets (4):
- BRCA1 (BRCA1 DNA repair associated): DTC
- HPGD (15-hydroxyprostaglandin dehydrogenase): DTC
- PKM (pyruvate kinase M1/2): DTC
- TP53 (tumor protein p53): DTC
